Set: Choroideremia
Species: Homo sapiens
Database: Enrichr library DisGeNET
Set type: genes associated with a disease
Resource: https://www.disgenet.org

Genes (25):
- ZC3HAV1 (zinc finger CCCH-type containing, antiviral 1)
- IMPG2 (interphotoreceptor matrix proteoglycan 2)
- RAB7A (RAB7A, member RAS oncogene family)
- POTEF (POTE ankyrin domain family member F)
- RAB7B (RAB7B, member RAS oncogene family)
- POU3F4 (POU class 3 homeobox 4)
- MPZ (myelin protein zero)
- RHO (rhodopsin)
- BEST1 (bestrophin 1)
- ACTB (actin beta)
- PRKG1 (protein kinase cGMP-dependent 1)
- PRPH2 (peripherin 2)
- GDI1 (GDP dissociation inhibitor 1)
- AGFG1 (ArfGAP with FG repeats 1)
- CD14 (CD14 molecule)
- IMPG1 (interphotoreceptor matrix proteoglycan 1)
- CHML (CHM like Rab escort protein)
- YLPM1 (YLP motif containing 1)
- RAB38 (RAB38, member RAS oncogene family)
- RPE (ribulose-5-phosphate-3-epimerase)
- RN7SL263P (RNA, 7SL, cytoplasmic 263, pseudogene)
- RAB27A (RAB27A, member RAS oncogene family)
- RAB27B (RAB27B, member RAS oncogene family)
- CHM (CHM Rab escort protein)
- EPHA2 (EPH receptor A2)
